Organism: Homo sapiens
Source: Harmonizome dataset CTD Gene-Chemical Interactions
Set type: chemical
Association: gene-chemical associations by manual literature curation
Measurement: association by literature curation

Genes (66):
ABCB1, ABCC1, AKT1, ALB, BAX, BBC3, BCL2, BCL2L1, BID, BIRC5, CASP3, CASP7, CASP8, CASP9, CCL2, CCL4, CCL5, CCNB1, CCND1, CDK2, CDKN1A, CHEK1, CREBBP, CTSB, CXCL8,
CYCS, DPYD, E2F1, EP300, ERCC1, ERCC4, FAS, FXN, GSTP1, H2AX, HNRNPC, IL1B, IL6R, JUN, LGALS1, MAPK1, MAPK3, MAPK9, MAPT, MDM2, PARP1, PPP1R1B, RAD51, RAD51C, RB1,
RBL1, RBL2, RELA, RET, RRM2, SIRT1, SMN1, SP1, SP3, SQSTM1, TDP1, THBS1, TOP1, TP53, VEGFA, XIAP

Gene list: Camptothecin
A pyranoindolizinoquinoline that has formula C20H16N2O4. (Chemical Entities of Biological Interest Ontology, CHEBI_27656)
Link: http://ctdbase.org/detail.go?type=chem&acc=D002166
